# [(2R,3R,4R,5S,6R)-3-acetamido-4,5-dihydroxy-6-(hydroxymethyl)oxan-2-yl] [[(2R,3S,4R,5R)-5-(2,4-dioxopyrimidin-1-yl)-3,4-dihydroxyoxolan-2-yl]methoxy-hydroxyphosphoryl] hydrogen phosphate (HMDB00304)

Organism: Homo sapiens
Source: Enrichr library HMDB Metabolites
Set type: enzymes and proteins linked to a metabolite
Resource: http://www.hmdb.ca/downloads

Genes (31):
GALNT3, CSGALNACT2, CSS3, GALNT7, GALNT17, B4GALNT1, GALNT8, ABO, GALNT9, CHSY1, GALNT6, GALNT2, GALNACT1, GALNT18, GALNT1, GALNTL5, GALNT14, GALNT5, GALNT15, B4GALNT4, B4GALNT3, GALNT12, GALNT11, GALNT4, OGT,
GALNT13, GBGT1, GALNT16, CSS2, B3GALNT1, GALNT10
